Disease: juvenile absence epilepsy 1
Species: Homo sapiens
Database: Alliance of Genome Resources disease annotations
Description: A juvenile absence epilepsy that has material basis in heterozygous mutation in EFHC1 on 6p12.2.
Identifier: DOID:0111324
Synonyms: EJA1; JAE1
Parent terms: is a juvenile absence epilepsy
Evidence codes: IAGP association of genotype and phenotype

Associated genes (1):
- EFHC1 (EF-hand domain containing 1): implicated, IAGP
